Gene list: nr1i3
Species: Homo sapiens
Database: Harmonizome dataset GeneRIF Biological Term Annotations
Description: nuclear receptor subfamily 1, group I, member 3. This gene encodes a member of the nuclear receptor superfamily, and is a key regulator of xenobiotic and endobiotic metabolism. The protein binds to DNA as a monomer or a heterodimer with the retinoid X receptor and regulates the transcription of target genes involved in drug metabolism and bilirubin clearance, such as cytochrome P450 family members. Unlike most nuclear receptors, this transcriptional regulator is constitutively active in the absence of ligand but is regulated by both agonists and inverse agonists. Ligand binding results in translocation of this protein to the nucleus, where it activates or represses target gene transcription. These ligands include bilirubin, a variety of foreign compounds, steroid hormones, and prescription drugs. Multiple transcript variants encoding different isoforms have been found for this gene. [provided by RefSeq, Jul 2008] (NCBI Entrez Gene Database, 9970)
Set type: biological term
Association: gene-biological term associations from literature-supported statements describing functions of genes
Measurement: association by literature curation

Genes (5):
- NR1I3 (nuclear receptor subfamily 1 group I member 3)
- NR1I2 (nuclear receptor subfamily 1 group I member 2)
- PPARA (peroxisome proliferator activated receptor alpha)
- RXRA (retinoid X receptor alpha)
- CYP3A5 (cytochrome P450 family 3 subfamily A member 5)
